MYO1F
Homo sapiens, Harmonizome dataset Pathway Commons Protein-Protein Interactions

myosin IF.  (NCBI Entrez Gene Database, 4542)

Link: http://www.ncbi.nlm.nih.gov/gene/4542
Set type: interacting protein
Association: protein-protein associations from low-throughput or high-throughput protein-protein interaction data
Measurement: association by data aggregation

Genes (545):
RNPEP VDAC2 COASY SF3A1 GPA33 OXSR1 ARCN1 RRM1 SERPINB6 RPLP0 OGDH RPS6KA2 XPO4 ATP6V1B2 SPTBN1 ATXN10 CES2 ATAD1 CSE1L USP15 DHCR7 DNAJA2 COPB1 ESYT2 SLC3A2
UBE3C BPNT1 WDR11 HNRNPD VPS35 IRF9 ACTN4 PFKM GNA13 NTPCR AGR2 FANCD2 TLN1 SEPTIN7 PPIB ATP6V1H COPG1 PRKAG1 HNRNPH1 ACSL4 CASP3 SUN2 SPTAN1 PLIN3 VARS1
PRMT5 PLEK2 CBS CCT2 PPP2R1A GNAI2 UBA7 ZW10 LPCAT1 DYNC1LI2 PLCD3 LRRK2 EIF3H RNH1 IQGAP3 HSP90AA2P SURF4 ATP2B3 KARS1 PPA2 QARS NEDD4 GNAL TNPO2 RAB7A
BUB3 BAG6 HADHA XPO1 COG6 PRR4 RCC2 CLTA SNX2 NCAPG MYL12B PSMC3 PCBP2 HSPD1 CLTCL1 DLST DRG1 NAP1L1 ATP2A2 ATAD3A PLS3 PDHB PSMD14 MCM4 SEC23A
ST13P4 MAPK8 PDIA3 COPS2 PDXK LRRC8C NIBAN1 COPE SYNCRIP HSP90AA1 ATG7 SGTA RSU1 COPG2 AIMP1 PCBP1 PSMC5 ACTB MYH11 CD9 CAMK2D PPP1CC ELMO1 STAT3 KTN1
SCAMP3 DNM2 HSPA9 STXBP2 SCFD2 IDH2 SART3 GNAS FLNB ALYREF BZW2 COG4 HMGB1 ATP1A4 MROH1 AHCY TRIP13 SCCPDH SRPRA MYL6 SRP14 STAT1 APEH TTC39B ANPEP
CCT3 ITGB2 SEPTIN2 HARS1 EEF1D CAT AP3S1 CCT7 ALDH18A1 EZR HNRNPM SLC25A24 COPS7A SET COPA NUCLEOLIN ECPAS TRIM28 EIF4G1 PLS1 FDFT1 SERPINH1 CUL2 EFTUD2 UBQLN1
SCP2 ERGIC3 PSMD13 IARS1 DNAAF5 MAP7 PLAA ATP4A NONO MYL6B FAF2 SERPINB1 CYFIP2 ATP2B1 MSH2 KNTC1 UNC45A HSP90AA4P CHI3L1 COPZ1 PFKL TIMM50 CARS1 GAPDH UBE2O
MYO1E FASN NDUFS1 IQGAP2 KCTD12 AARS1 TUFM PSMD2 SERBP1 PRKCD DCTN2 ATP6V1A CFL1 SRP68 ARF1 HSP90AB2P KIF5A TUBB4A CYRIA MARS1 PCNA LRPPRC CLTC TUBAL3 KPNB1
CANX CPSF6 PSMC6 PRMT1 RAC2 ACTN3 PDHA1 NEK9 NCKAP1 CAPZA1 ACTA2 NOMO1 ATP2A3 MOGS EHD1 IQGAP1 TARS1 HNRNPR ATP2A1 STARD10 MYH14 VAC14 LASP1 PYGB NCSTN
EIF3D CTPS2 CTPS1 ALAD IDH1 TPM3 VSNL1 PIP4K2C LGALS4 TALDO1 CPT1A IMMT GNE AP1B1 MYH9 ATP1A3 TP53I3 PPT1 DSTN KIF5B CAND1 COPS6 XRCC5 HEATR3 GNA12
RBBP4 ERLIN2 RAB11B PRPS2 XRCC6 ALDH1L2 RAN COLGALT1 CAPZA2 EEF1G EIF4A1 DNM1L ARHGEF2 EIF3B RPA2 IPO5 TRAP1 GFPT2 FAR1 PPP2CB ACTN2 ANXA2 RARS1 SLC7A5 GNAI3
CSTF3 RAB11A MSN ARHGEF7 HUWE1 DNM1 HAT1 PDIA6 OGDHL AGPAT5 ACACA EIF4G3 PKM IMPDH2 CAP1 LANCL1 CAPZB MCM6 ALDH2 RAB5C FIG4 OLA1 GRK3 IPO9 ERLIN1
ADK IPO7 SLC25A13 IKBKB DPYSL2 TMPO POLD1 ARFGEF2 SDHA UBXN1 MX1 ZMPSTE24 PRKDC ARHGAP4 MTA2 OSBP CYRIB PTER PRKCA LAP3 RAC1 IKBIP PLA2G4A SEC23B FLNA
PSMD3 ACTN1 PSMC4 CUL3 GNAO1 SEC63 COG1 UBA1 ENO1 PABPC4 GALK1 PSMD6 ATP5F1B XRCC4 DYNC1I2 EXOC5 WDR77 ATP1A1 PPP2R2A GART DNAJC9 CYFIP1 RPA3 DARS1 TNPO1
CLGN GPN1 PRKACA COPS7B MCM2 OTULINL NRF1 PPP1CA SFXN3 PAICS IPO8 PTK2B ANXA7 ATP2B4 DTYMK AP2B1 ACTG1 FANCI COPS4 STRN3 BZW1 FUBP1 DOCK8 ARHGAP1 EWSR1
DNM3 ASAH1 LTN1 FNTB ZWILCH ACTG2 CNOT10 MYO1C ESYT1 RACK1 TECR GLMN CCT5 COPS3 CNOT11 LCP1 KIF5C RAB5B NSF RAB10 GRK2 UBC PDCD6IP CCT6A RPS6KA3
LARS1 AFG3L2 ACLY PFKP GFPT1 ARRB1 DHX15 SH3BP1 GNAT3 ILF3 PDCD6 XPO7 HSP90AB4P TUBB8 NPM1 DDOST ABCD1 ATP2B2 AP3B1 DHCR24 PABPC3 CARD9 CKAP4 CORO7 MYO1B
CCT8 SLC1A5 LDHA LPCAT2 PSMD11 CCDC22 VCP CNOT3 GMPS IKBKG CUL4A EFHD2 TUBB1 HSP90AB1 PPP1CB RPA1 TPT1 MINPP1 COPB2 UQCRC2 EIF3F NADSYN1 ILKAP RPS6KA1 EPB41L2
SMARCB1 ANXA11 OPLAH ACSS2 COPS8 MAPK3 KLC4 HSP90B1 SERPINB8 TAGLN2 TKFC KLC1 SLC25A12 PSMD7 MVB12A SQOR SUPT16H EXOC4 SMG1 GARS1 DHX9 PABPC1 DDB1 CUL4B CSDE1
G6PD ATL3 ATAD3C XPOT MAPK1 HADHB CAPG PSMD12 ATP1A2 FKBP8 EEF2 XPO5 GDI1 ARHGDIB CAPN2 PLOD1 PFKFB2 SEPTIN9 ELMO2 C11orf58 KHSRP PHGDH SRP72 BABAM2 NCKAP1L
DNAJA1 PPIA PRKACB TPP1 EIF4A2 MYO6 LMAN2 COPS5 PSMD1 SCYL1 DYNC1H1 FLNC ACOT8 TUBB3 PRDX1 NRDC CDC37 IPO4 WASHC5 M6PR
